Organism: Homo sapiens
Source: singleCellBase
Tissue: Heart

Markers, PMID 33142114 (3):
- GATA4 (GATA binding protein 4)
- NFATC1 (nuclear factor of activated T cells 1)
- NPR3 (natriuretic peptide receptor 3)

Cell type: Endocardial cells, Heart
Papers: BMP10 Signaling Promotes the Development of Endocardial Cells from Human Pluripotent Stem Cell-Derived Cardiovascular Progenitors
